# Mevalonic Aciduria

Organism: Rattus norvegicus
Source: SMPDB, Enrichment Map gene sets
Note: members projected from human orthologs

Genes (19):
Acat2, Cyp51, Dhcr24, Ebp, Fdft1, Fdps, Ggps1, Hmgcr, Hsd17b7, Idi1, Lipa, Lss, Msmo1, Mvd, Pmvk, Sc5d, Soat1, Sqle, Tm7sf2

Identifier: SMP0000510
